Transcription factor: ZNF331 (zinc finger protein 331)
Species: Homo sapiens
Database: ChEA3 tissue library, endocrine glands
Content: genes co-expressed with the factor in samples of this tissue

Co-expressed genes (300):
BGLAP, RP11-613M10.9, CLEC3A, NAP1L6P, PACRG, PECR, RPL37P2, RP11-216M21.1, SLC7A13, ATP5F1AP2, RNF222, BNIP3P1, CSTL1, PTPN5, MAMSTR, HNRNPUP1, SPAG11B, SUMO2P3, OR1N2, RP11-428O23.1, RP11-157L3.11, NDP, CH17-8C20.4, RBMXP2, RP11-718B12.1,
RPS11P1, TIMD4, RP11-104C4.6, GLYAT, RP11-87C12.2, AC011530.4, BRDT, LGALS9C, RP11-58K22.2, AC011380.8, CHRDL2, AC092610.12, ZNF765, RP11-669B18.1, TRIM31, RNFT1, CDC42P6, SCTR, CDNF, CRTAM, CTD-2331H12.8, DNAJC17, DCDC1, BMS1P17, SEC14L5,
NIPAL2, RP11-378G13.2, BRMS1, LGALS9, SPATA2P1, IFI27, UBAP1L, FUT2, TCF21, CHCHD2P9, AC009299.4, PITPNB, RNF208, MATK, ACTR3B, CTD-2568A17.1, PLSCR1, LIMD2, CCDC74BP1, RP11-15J10.8, FABP3, SPAG16, C11orf24, GGNBP2, KCNC4,
NOS3, GPX1P2, PRF1, PTPN6, RP1-217P22.2, AMER3, RP11-815N9.2, SERPINA10, GBP6, RP11-216N14.7, CPLX4, CTD-2290C23.1, RP1-296G17.3, DTNBP1, NCOA5, NLRP12, CHIAP2, CTRL, LRRC55, TMEM150B, LCTL, MED15, NPM1P27, TAF10, CTD-2265D6.2,
OR51E2, MARCHF11, KCTD9P1, GLUD2, ACKR4, HEPHL1, KB-1562D12.3, RP11-126O22.10, SFR1, RP11-323I15.3, LGMNP1, RBMS1P1, RPL17P1, NOS2, HSPE1P1, SUB1P3, PGBD4P8, GOLGA6L11P, ATP5MGP5, PTP4A1P4, RP11-61G24.1, DYNLL1P6, SEM1, OR13G1, AC068522.4,
AC105399.2, CTD-2347I17.1, SINHCAFP2, SETD6, RAC1P3, MAN2B2, NDUFB9P2, PCMTD1P1, PLAAT4, RPL23AP6, MT2P1, TRAF6P1, CPA2, AHSG, RP11-216N21.2, TEDDM1, RP11-283C24.2, GAGE2A, RP11-107C16.2, GAGE13, HIGD1C, RP11-23F23.3, RP11-288G3.3, EDDM3B, GAGE12F,
GAGE12G, OR5AK1P, RP11-241F15.7, RP11-534L6.3, RPF2P1, RP11-259P6.3, TMEM256-PLSCR3, CTC-260E6.9, HMGB1P44, RP11-256G5.1, GAGE2E, RP11-269C4.1, WDR81, RP11-597D13.7, PNLIPP1, AC254788.1, BARHL1, NDUFAF4P3, SOAT2, ARPC3P2, KRTAP3-1, RPL11P5, KMT5B, LGALS7, RP3-509I19.1,
RPL23AP8, MT1HL1, RPL31P63, PGAM3P, RP11-244N20.7, RP11-618N24.1, RP11-75L1.2, USP29, RP11-53I6.1, CTD-2014N11.1, TPTE2P6, RP11-337A23.5, ADH7, SLC25A3P1, VILL, PRTN3, RPL38P4, MPI, SPRR2A, RP11-542C16.2, RP11-157L10.1, LHX5, TMEM35A, CCDC137, RP11-507K13.6,
RPL5P8, MT1H, SGK3, SLC39A5, LRRC7, PHACTR2P1, MT1B, RP11-484L7.2, EIF3KP1, RP11-768G7.1, RP11-208P4.1, RPL31P33, NIM1K, RP11-476M19.1, TBCB, AC072061.2, PPIAP3, GIPR, FAM220BP, RPL23AP80, GATM, SAMD7, CTB-147C22.3, CATSPERG, ADCY2,
FPR2, XKR9, RPL15P2, AC092642.1, GP6, SPRR2D, ACRV1, NYAP2, DPPA5, ZNF616, FBXO24, NRDC, RXFP1, NAT2, RP11-448G4.2, RPL29P12, RP3-415N12.1, RP11-671E7.1, COA6, SCGB2A1, SNRPCP20, YWHAEP7, RP11-299L17.1, ICE2, FAM220CP,
RP11-536C10.3, RP11-163G10.2, RBM26, CHEK1, PPIAP32, NDUFS2, CRHR1, BRF2, PSME2P2, SPAG8, STRC, ASB18, ZSCAN2, RPL18AP8, CLEC7A, RP11-764I5.1, NGDN, RP11-763B22.3, C11orf58, RPL5P22, NPM1P34, DBIL5P2, AP000797.2, RP11-2J18.1, DIPK2B,
SRP72, NPDC1, FAM86B3P, RP11-460G11.2, C8orf82, CXXC1P1, OR2J3, HSPE1P18, FDXACB1, C2orf68, GPX1P1, HSPA8P16, DNAJB1P1, GPR141, RPS15AP38, C1orf56, CH17-13I23.3, RP11-296O14.1, CCDC117, RANP5, RP11-297B17.2, RPL17P43, PABIR3, UBA52P5, KDM4D
